Organism: Mus musculus
Source: CellMarker 2.0
Tissue: Limb bud
Condition: normal

Marker genes (1):
- Bmp4 (bone morphogenetic protein 4): experiment (PMID 35027568)

Cell type: Non-chondrogenic mesenchymal cell, Limb bud
Papers: Modeling uniquely human gene regulatory function via targeted humanization of the mouse genome. Nature communications 2022 (PMID 35027568)
